Organism: Homo sapiens
Source: miEAA, NPInter mature

microRNAs (37):
hsa-miR-1228-3p hsa-miR-1248 hsa-miR-1271-5p hsa-miR-133a-3p hsa-miR-133b hsa-miR-149-3p hsa-miR-181a-3p hsa-miR-181b-5p hsa-miR-181c-3p hsa-miR-181d-5p hsa-miR-182-3p hsa-miR-1908-5p hsa-miR-25-3p hsa-miR-26b-3p hsa-miR-32-3p hsa-miR-339-5p hsa-miR-33b-3p hsa-miR-3529-5p hsa-miR-363-3p hsa-miR-367-3p hsa-miR-379-3p hsa-miR-4262 hsa-miR-4286 hsa-miR-432-3p hsa-miR-4329
hsa-miR-495-3p hsa-miR-501-3p hsa-miR-515-3p hsa-miR-519e-3p hsa-miR-614 hsa-miR-663a hsa-miR-766-3p hsa-miR-891b hsa-miR-9-3p hsa-miR-92a-1-5p hsa-miR-92b-3p hsa-miR-96-3p

microRNA set: KCTD2
